20201062-Table2
Homo sapiens, Harmonizome dataset GeneSigDB Published Gene Signatures

Study: PMID:20201062
Link: http://genesigdb.org/genesigdb/signaturedetail.jsp?signatureId=20201062-Table2
Set type: PubMedID
Association: gene-PubMedID associations by PubMedID of publication reporting gene signature
Measurement: association by data aggregation

Genes (16):
- ADAMTS9 (ADAM metallopeptidase with thrombospondin type 1 motif 9)
- KRT18 (keratin 18)
- NDN (necdin, MAGE family member)
- SUPT16H (SPT16 homolog, facilitates chromatin remodeling subunit)
- TOMM22 (translocase of outer mitochondrial membrane 22)
- SNRPN (small nuclear ribonucleoprotein polypeptide N)
- KRT19 (keratin 19)
- PRICKLE4 (prickle planar cell polarity protein 4)
- PCSK9 (proprotein convertase subtilisin/kexin type 9)
- ZNF365 (zinc finger protein 365)
- IMPACT (impact RWD domain protein)
- PEG3 (paternally expressed 3)
- MKRN3 (makorin ring finger protein 3)
- CYBA (cytochrome b-245 alpha chain)
- MEST (mesoderm specific transcript)
- C14orf119 (chromosome 14 open reading frame 119)
